Organism: Homo sapiens
Source: Enrichr library DisGeNET
Set type: genes associated with a disease
Resource: https://www.disgenet.org

Genes (9):
- BTK (Bruton tyrosine kinase)
- CD40 (CD40 molecule)
- IDS (iduronate 2-sulfatase)
- IL10 (interleukin 10)
- JAK3 (Janus kinase 3)
- LRRC8A (leucine rich repeat containing 8 VRAC subunit A)
- NFKB2 (nuclear factor kappa B subunit 2)
- PNP (purine nucleoside phosphorylase)
- RAG1 (recombination activating 1)

Gene list: Humoral immune defect
